Organism: Homo sapiens
Source: Orphanet rare diseases and associated genes

Associated genes (1):
- ABCB7 (ATP binding cassette subfamily B member 7): disease-causing germline mutation(s) (loss of function), PMID:20301496

Disease: X-linked sideroblastic anemia and spinocerebellar ataxia
A rare syndromic, inherited form of sideroblastic anemia characterized by mild to moderate anemia (with hypochromia and microcytosis) and early-onset, non- or slowly progressive spinocerebellar ataxia.
Identifier: ORPHA:2802
Parent terms: is a Unspecified mitochondrial disorder; is a Neurometabolic disease; is a X-linked cerebellar ataxia; is a Constitutional sideroblastic anemia
